Set: Cosyntropin
Species: Homo sapiens
Database: Harmonizome dataset CTD Gene-Chemical Interactions
Description: A synthetic peptide that is identical to the 24-amino acid segment at the N-terminal of adrenocorticotropic hormone (corticotropin). A segment similar in all species, it contains the biological activity that stimulates production of corticosteroids in the adrenal cortex. It is used diagnostically to investigate adrenocortical insufficiency. (Chemical Entities of Biological Interest Ontology, CHEBI_3901)
Link: http://ctdbase.org/detail.go?type=chem&acc=D003366
Set type: chemical
Association: gene-chemical associations by manual literature curation
Measurement: association by literature curation

Genes (1):
- HSD11B2 (hydroxysteroid 11-beta dehydrogenase 2)
